Organism: Homo sapiens
Source: Harmonizome dataset NURSA Protein Complexes
Set type: protein complex
Association: protein-protein complex associations by identification of protein in complex recovered using IP-MS
Measurement: protein complex by immuno-precipitation followed by mass spectrometry

Genes (150):
TOP2A BDP1 UBQLN1 PAXBP1 LARS1 RPS4X TFIP11 DNM1L FLNB PRPF31 EIF4A1 SPAG5 HSPA1A FHL2 NELFCD SYNCRIP TRIM21 CCT3 FILIP1L PCDHA5 EPRS1 RUVBL1 CCAR2 PUM1 RUVBL2
RBM26 TBC1D5 CLTC CRBN PBRM1 C4B NUMA1 ATN1 NUCLEOLIN UNC13A NELFB EIF4A3 PDCD6IP HSPA6 STAT1 FHL3 HSP90AB1 CCT2 DDX5 MATR3 TUBB EEF1A1 EEF1A2 DSG1 HSPA1L
GZMA SETX DHX15 SPTBN1 TUBB7P CCT6A DDX3Y CLCF1 TBC1D24 LMNA ACTG1 GNL3L MAP7 FLG2 ACTB TOP2B CUL4A KIF11 SMARCC2 GBF1 POLDIP3 HNRNPK SNRNP200 KPNB1 HNRNPM
PRPF8 TUBA1C DIAPH3 ACAP2 PCIF1 TUBA8 CCT5 DDX20 GAPDH SEPTIN9 CBX2 DDB1 IPO5 AHNAK TOE1 MAD1L1 CYP2W1 KIF2C SETD2 IARS1 TUBA3E ABRAXAS1 HDAC1 DSP PDXDC1
HRNR CBS RARS1 ART3 CUL2 JUP HSPA5 UBA52 OTUD5 KCTD3 ARHGEF2 DMD WRNIP1 TUBB6 KARS1 ILKAP LDB1 FLNA BTBD10 ACTG2 WTAP TARDBP CLUH MARS1 RBM38
PCBP1 RIF1 XPO1 DCD HSPA2 HSPB1 GCN1 KNSTRN HSPA8 SART1 SHROOM3 HNRNPU ACLY HSD17B4 SHKBP1 TUBB4B HSPA1B EFTUD2 HSP90AA1 GSDMD HDAC6 TUBB3 NAB2 NR3C1 TP53BP1

Gene set: BL4071 (ILKAP)
